Organism: Homo sapiens
Source: Harmonizome dataset HMDB Metabolites of Enzymes
Set type: metabolite
Association: protein-metabolite associations by manual literature curation
Measurement: association by literature curation

Genes (34):
- APOA1 (apolipoprotein A1)
- APOA4 (apolipoprotein A4)
- APOA5 (apolipoprotein A5)
- APOB (apolipoprotein B)
- APOC3 (apolipoprotein C3)
- APOE (apolipoprotein E)
- CD36 (CD36 molecule (CD36 blood group))
- CEL (carboxyl ester lipase)
- CES1 (carboxylesterase 1)
- CETP (cholesteryl ester transfer protein)
- CPT1A (carnitine palmitoyltransferase 1A)
- CPT1B (carnitine palmitoyltransferase 1B)
- CPT2 (carnitine palmitoyltransferase 2)
- DGAT1 (diacylglycerol O-acyltransferase 1)
- DGAT2 (diacylglycerol O-acyltransferase 2)
- LIPA (lipase A, lysosomal acid type)
- LIPC (lipase C, hepatic type)
- LIPE (lipase E, hormone sensitive type)
- LIPF (lipase F, gastric type)
- LIPG (lipase G, endothelial type)
- LPL (lipoprotein lipase)
- MGLL (monoglyceride lipase)
- MOGAT1 (monoacylglycerol O-acyltransferase 1)
- MOGAT2 (monoacylglycerol O-acyltransferase 2)
- MOGAT3 (monoacylglycerol O-acyltransferase 3)
- MTTP (microsomal triglyceride transfer protein)
- P4HB (prolyl 4-hydroxylase subunit beta)
- PLB1 (phospholipase B1)
- PNLIP (pancreatic lipase)
- PNLIPRP1 (pancreatic lipase related protein 1)
- PNLIPRP2 (pancreatic lipase related protein 2 (gene/pseudogene))
- PNPLA3 (patatin like domain 3, 1-acylglycerol-3-phosphate O-acyltransferase)
- PNPLA4 (patatin like domain 4, phospholipase and triacylglycerol lipase)
- SLC27A1 (solute carrier family 27 member 1)

Gene list: TG(18:3(9Z,12Z,15Z)/22:5(4Z,7Z,10Z,13Z,16Z)/22:6(4Z,7Z,10Z,13Z,16Z,19Z))
Link: http://www.hmdb.ca/metabolites/HMDB55307
